Gene set: GOMF_CARGO_ADAPTOR_ACTIVITY
Species: Homo sapiens
Database: MSigDB 2026.2.Hs, GO molecular function
Description: cargo adaptor activity
Exact source: GO:0140312

Members (30):
- AP1G1 (adaptor related protein complex 1 subunit gamma 1)
- AP1G2 (adaptor related protein complex 1 subunit gamma 2)
- AP1M1 (adaptor related protein complex 1 subunit mu 1)
- AP1M2 (adaptor related protein complex 1 subunit mu 2)
- AP1S1 (adaptor related protein complex 1 subunit sigma 1)
- AP1S2 (adaptor related protein complex 1 subunit sigma 2)
- AP1S3 (adaptor related protein complex 1 subunit sigma 3)
- AP2A1 (adaptor related protein complex 2 subunit alpha 1)
- AP2A2 (adaptor related protein complex 2 subunit alpha 2)
- AP2B1 (adaptor related protein complex 2 subunit beta 1)
- AP2M1 (adaptor related protein complex 2 subunit mu 1)
- AP2S1 (adaptor related protein complex 2 subunit sigma 1)
- AP3M1 (adaptor related protein complex 3 subunit mu 1)
- AP3M2 (adaptor related protein complex 3 subunit mu 2)
- AP4E1 (adaptor related protein complex 4 subunit epsilon 1)
- AP4M1 (adaptor related protein complex 4 subunit mu 1)
- COG3 (component of oligomeric golgi complex 3)
- DAB2 (DAB adaptor protein 2)
- GABARAPL1 (GABA type A receptor associated protein like 1)
- GGA3 (golgi associated, gamma adaptin ear containing, ARF binding protein 3)
- GOLPH3 (golgi phosphoprotein 3)
- GOLPH3L (golgi phosphoprotein 3 like)
- HIP1 (huntingtin interacting protein 1)
- HIP1R (huntingtin interacting protein 1 related)
- LDLRAP1 (low density lipoprotein receptor adaptor protein 1)
- SEC24C (SEC24 homolog C, COPII component)
- STON1 (stonin 1)
- STON2 (stonin 2)
- VPS29 (VPS29 retromer complex component)
- VPS35 (VPS35 retromer complex component)
